Organism: Macaca mulatta
Source: Gene Ontology annotations
Aspect: cellular component
Evidence codes: IEA electronic annotation

Genes annotated directly (2):
- LAMA3 (laminin subunit alpha 3): part of, IEA
- LAMC1 (laminin subunit gamma 1): part of, IEA

GO term: laminin-321 trimer
A laminin complex composed of alpha3, beta2 and gamma1 polypeptide chains.
Identifier: GO:0005612
Synonyms: laminin-7 complex; laminin-7A
Parent terms: is a laminin trimer
